Organism: Homo sapiens
Source: KEA3, GTEx.coexp library
Content: genes co-expressed with the kinase across GTEx samples

Co-expressed genes (300):
ABHD8, ABR, ACSL6, ACTR3B, ADGRA1, ADGRB1, ADGRB2, AGAP1, AGAP2, AGAP3, AJAP1, AMZ1, ANKS1B, APBA1, APBA2, APC, APC2, ARF3, ARHGDIG, ARHGEF4, ARNT2, ASIC1, ASIC2, ASPHD1, ASPNAT,
ASTN1, ATCAY, ATP6V0E2, B3GAT1, B4GALNT4, BAIAP2-DT, BCAN, BEX5, BRINP1, BRINP2, BRSK1, BTBD2, BTBD9, C1orf216, C1QTNF4, C2orf80, CA11, CACNG3, CACNG7, CACNG8, CADM2, CALM3, CAMK1G, CAMK2A, CAMK2N1,
CASKIN1, CBX6, CCDC106, CDH4, CDIP1, CDK5, CDK5R1, CDK5R2, CELF4, CELF5, CEND1, CEP15, CGREF1, CHN1, CHRM1, CHRNB2, CHST1, CHST10, CIT, CLEC2L, CNIH2, COL26A1, CPLX1, CPNE6, CPT1C,
CRACDL, CSMD1, CSPG5, CTNNA2, CTNND2, CTXN1, DBNDD1, DCLK2, DCX, DDN, DEAF1, DGKZ, DLG2, DLG4, DLGAP2, DLGAP3, DLL3, DOK6, DPF1, DSCAM, DUSP8, ELFN2, ENTREP2, EPB41L1, FAIM2,
FAM120A2P, FAM168A, FAM171A2, FAM171B, FBLL1, FBXL16, FBXO41, FDX2, FGF13, FKBP1B, FOXG1, FRMPD4, FSD1, FXYD7, GABBR1, GABRA2, GABRB3, GAP43, GDAP1L1, GDI1, GNAO1, GNB1, GNG3, GPM6A, GRIA2,
GRIA3, GRIN1, GRIN2B, HAR1B, HCN2, HHIPL1, HPCAL4, HSD11B1L, ICAM5, IDS, IQSEC2, ITPKA, JAKMIP1, JPH3, JPH4, KBTBD11, KCNAB2, KCNF1, KCNH3, KCNIP1, KCNIP4, KCNJ4, KCNK4, KCNN1, KCNQ2,
KCNQ3, KIAA0319, KIAA1549L, KIF1A, KIF3C, KIF5A, KIF5C, KIRREL3, LANCL2, LGI1, LHX2, LIN28B-AS1, LINC01122, LINGO1, LMTK3, LRP3, LRRC4B, LRRC4C, LRRTM2, LSAMP, LZTS1, MAP1A, MAP2, MAPK10, MAPK8IP2,
MAPRE3, MAPT, MCF2L2, MEGF8, MGAT5B, MIR124-2HG, MIR9-2HG, MMP17, MORN4, MT3, MYT1L, NANOS3, NCAN, NCS1, NECAB2, NEURL1, NF2, NGRN, NIM1K, NLGN3, NOVA2, NPM2, NR2E1, NRG3, NRGN,
NRSN1, NRSN2, NSMF, NYAP1, OLFM1, PACSIN1, PALM, PANX2, PCYT1B, PDXP, PDZD4, PGBD5, PHACTR3, PHF24, PIANP, PIN1, PLPPR3, PLPPR5, PNMA8B, POU3F3, PPFIA2, PPP1R16B, PPP1R3F, PPP1R9B, PPP2R2B,
PPP2R2C, PPP3R1, PPP4R4, PRKAR1B, PRKCG, PRRT1, PRRT3, PSD, PTPRN2, RAB3A, RAB6B, RAPGEF4, RASL10A, REEP2, RGS7, RIMKLA, RIMS4, RNF157, RNF208, RNFT2, RUNDC3A, SCAMP5, SCG3, SEMA6B, SEPTIN3,
SEPTIN5, SERGEF, SERP2, SH2D5, SHANK1, SHISA7, SLC1A2, SLC25A23, SLC6A1, SMIM10L2A, SMIM10L2B, SMIM45, SNAI3-AS1, SNCB, SNN, SNPH, SNTG1, SNX32, STK32C, STMN3, STOML1, STUM, SULT4A1, SV2A, SVOP,
SYN1, SYN2, SYT3, SYT5, TAGLN3, TFPT, THRA, TMEM121, TMEM271, TMEM59L, TNK2, TNPO2, TPPP, TSPAN7, TSPOAP1, TTBK1, TTC9B, VAMP2, VSTM2B, VXN, WNT10B, WSB2, YJEFN3, ZDHHC22, ZNF428

Kinase: MAP3K10 (mitogen-activated protein kinase kinase kinase 10)
